Alcoholic Intoxication
Homo sapiens, DisGeNET, curated associations

UMLS: C0001969
Class: Mental or Behavioral Dysfunction

Associated genes (32):
- ALDH2 (aldehyde dehydrogenase 2 family member): score 0.34; PSYGENET; 5 papers
- ADH1B (alcohol dehydrogenase 1B (class I), beta polypeptide): score 0.31; PSYGENET; 5 papers
- ADH1C (alcohol dehydrogenase 1C (class I), gamma polypeptide): score 0.31; PSYGENET; 5 papers
- ALDH1A1 (aldehyde dehydrogenase 1 family member A1): score 0.31; PSYGENET; 1 papers
- DRD4 (dopamine receptor D4): score 0.31; PSYGENET; 3 papers
- NR3C1 (nuclear receptor subfamily 3 group C member 1): score 0.31; PSYGENET; 2 papers
- AKR1A1 (aldo-keto reductase family 1 member A1): score 0.31; PSYGENET; 5 papers
- BCHE (butyrylcholinesterase): score 0.30; PSYGENET; 1 papers
- BDNF (brain derived neurotrophic factor): score 0.30; PSYGENET; 1 papers
- CD19 (CD19 molecule): score 0.30; PSYGENET; 1 papers
- CHAT (choline O-acetyltransferase): score 0.30; PSYGENET; 1 papers
- COX8A (cytochrome c oxidase subunit 8A): score 0.30; PSYGENET; 1 papers
- EIF4A2 (eukaryotic translation initiation factor 4A2): score 0.30; PSYGENET; 1 papers
- FYN (FYN proto-oncogene, Src family tyrosine kinase): score 0.30; PSYGENET; 1 papers
- GABRA1 (gamma-aminobutyric acid type A receptor subunit alpha1): score 0.30; PSYGENET; 1 papers
- GRIK1 (glutamate ionotropic receptor kainate type subunit 1): score 0.30; PSYGENET; 1 papers
- HSPA4 (heat shock protein family A (Hsp70) member 4): score 0.30; PSYGENET; 1 papers
- CXCL8 (C-X-C motif chemokine ligand 8): score 0.30; PSYGENET; 1 papers
- IL18 (interleukin 18): score 0.30; PSYGENET; 1 papers
- LBP (lipopolysaccharide binding protein): score 0.30; PSYGENET; 1 papers
- MPO (myeloperoxidase): score 0.30; PSYGENET; 1 papers
- MTHFR (methylenetetrahydrofolate reductase): score 0.30; PSYGENET; 5 papers
- MTR (5-methyltetrahydrofolate-homocysteine methyltransferase): score 0.30; PSYGENET; 1 papers
- OPRM1 (opioid receptor mu 1): score 0.30; PSYGENET; 5 papers
- PON1 (paraoxonase 1): score 0.30; PSYGENET; 1 papers
- RELA (RELA proto-oncogene, NF-kB subunit): score 0.30; PSYGENET; 1 papers
- REN (renin): score 0.30; PSYGENET; 2 papers
- ST6GAL1 (ST6 beta-galactoside alpha-2,6-sialyltransferase 1): score 0.30; PSYGENET; 1 papers
- SLC6A4 (solute carrier family 6 member 4): score 0.30; PSYGENET; 1 papers
- SOD2 (superoxide dismutase 2): score 0.30; PSYGENET; 1 papers
- TP53 (tumor protein p53): score 0.30; PSYGENET; 2 papers
- PER2 (period circadian regulator 2): score 0.30; CTD; 1 papers
